Organism: Danio rerio
Source: FishEnrichr library GO Molecular Function 2018
Set type: genes annotated to a Gene Ontology molecular function

Genes (29):
LOC101887081, cxcr2, si:ch73-160i9, ccr9a, ccr6a, ccr10, ccr12b, rxfp3, ackr3a, ackr4b, ackr3b, cabz01093075, xcr1b, ora5, itgb1b, cxcr4a, ccr6b, cxcr3, ccr11, cxcr4b, ccr8, ackr4a, ccr12a, ccr7, cmklr1,
xcr1a.1, ccr9b, cxcr5, itgb1a

Set: chemokine binding (GO:0019956)
